# EPAS1 (endothelial PAS domain protein 1)

Organism: Homo sapiens
Source: ChEA3 tissue library, ovary
Content: genes co-expressed with the factor in samples of this tissue

Co-expressed genes (300):
LOXL2, ADGRG6, FIBCD1, TMEM178B, SPNS2, EREG, FXYD2, CRIM1, ITGB1, PAQR5, AKR1B1, HAVCR1, SP9, FXYD6-FXYD2, NKX6-3, SLC1A1, TGFA, MYO1E, BARX1, PFKFB3, BICC1, ADAM9, C12orf75, DMRTA2, ITGB3,
IGFBP7, NPNT, MYOF, FAM47B, HOXA11, ACO1, MSX2, PLCXD2, DRAM1, MRC2, AC010970.2, IFNWP2, OTUB2, ATP5PBP2, PTPRJ, RP11-402G3.3, ITGA5, UBASH3B, DNASE1L1, OPN3, ANGPTL4, POGLUT2, SCIN, LDHAL6B, TM4SF18,
OGFRL1, LACTB, CXCL5, COL4A1, PHLDB2, KCNIP1, NKX2-4, TNFRSF10B, GLS, HKDC1, CDCP1, NPM2, IL6, GALNT14, L1CAM, SLC16A4, ASCL5, NALF1, PON2, DDIT4, ACOT9, SRGN, CDKN1A, NDUFB4P8, IFNWP19,
EDIL3, SH2D5, SPNS3, AK4P3, KLHL13, WSCD1, ADAM21, ABCA3, PGM1, DNER, NTN4, CNTNAP1, PTPRM, SLC2A13, FA2H, CPS1, GDF15, GDA, MFSD12, MYLK, APP, PGK1, BNIP3, KIFC3, TBC1D3P5,
RPL7AP28, CYTL1, BEGAIN, STK32B, DPYSL2, HEXB, SMOC1, THBS1, IKBIP, TLL2, PPP1R3B, LDHA, NPPC, GULP1, SYT14, RP11-356M20.1, KLHL36, FAT1, PROS1, P3H2, OSBPL5, SLC16A6, AC008427.2, GABARAPL1, LAMP1,
LAMB1, SLC15A4, SLC39A10, PCSK9, SLCO4A1, IL20RB, PVR, ACBD5, GALNT2, ALDOC, CT62, HOXA10, SFXN3, BNIP3P5, SEMA3C, P4HA1, STC2, IGKV1OR-3, COL4A2, TRNP1, GLP2R, AMIGO2, PFKP, CRYZ, C1QTNF6,
SMTNL2, SSTR1, SNX10, CEMIP2, DSE, TPM1, PLPP1, DDX18P1, VCAN, MAGEB2, CA15P1, PNMA2, KDELR3, TEKTIP1, SLC12A4, PPP2R5B, RETSAT, CPEB2, AK5, PAPSS2, KIAA0319L, POU3F3, LOX, PRKAG2, STC1,
ABCC3, HK1, ARSB, P4HA2, RAB32, APBB1IP, RP11-564C24.1, OSMR, FOXC2, PURG, EIF4A2P2, ENTPD7, FAAHP1, RP1-169K13.3, RNF182, HOXA9, GALNT11, SLC26A2, NF2, F2R, KCNH1, KCNJ16, KRT86, SPP1, VKORC1,
SLC16A3, WWC2, RP11-26J3.4, CCND3, RP11-20B24.3, PADI3, RELN, TMEM233, ITGAV, HPCAL1, DUSP4, POFUT4, LRP11, EGFR, TKT, FMNL2, POU3F2, MCTP1, ULBP2, GLRB, CCNB1IP1P1, BFSP1, GSG1L2, CRAT, EPDR1,
RP5-903E17.2, HOXA10-HOXA9, GLUD1, LGALS1, IER3, PPP1R3G, ARSJ, ISCA1P1, FAS, CRYM, KRT223P, YWHAG, MGLL, CNN2P1, LAMC1, RAB9A, RP11-779O18.2, RP11-470B22.1, RP11-748H22.1, CD55, SHB, TMED7-TICAM2, ALPK2, KIF1C, MICU1,
SLC17A3, PLOD1, MATCAP2, PITX3, ERGIC1, AC004231.7, CAV2, PRKAA2, BMP6P1, RP11-849F2.7, PGAM1, RPS6KA1, ATOSB, ZNF861P, RP11-339F13.2, UXS1, ASPH, RNF112, AC007325.4, MLKL, AC073621.2, RP11-456N14.6, NDRG1, AC064853.3, CA5B,
CCDC166, VAT1, TRIM40, GGT4P, RP11-3K24.3, RP11-13A1.2, SEMA4F, MTCL1, PAG1, RP11-775L16.1, IGLVV-58, AK3P4, KRT89P, ZHX3, SPINK6, LITAF, TBC1D3P6, RPS15P9, GINM1, RP11-426K3.1, FBN1, CTD-2319I12.9, KRT71, RP11-641A6.5, NANOGP6
